# VCB complex

Organism: Drosophila melanogaster
Source: Gene Ontology annotations
Aspect: cellular component
Evidence codes: IBA biological aspect of ancestor; IDA direct assay; IEA electronic annotation

A protein complex that possesses ubiquitin ligase activity; the complex is usually pentameric; for example, in mammals the subunits are pVHL, elongin B, elongin C, cullin-2 (Cul2), and Rbx1.

Genes annotated directly (2):
- EloB (Elongin B): part of, IEA; IBA
- Vhl (von Hippel-Lindau): part of, IDA PMID:11006129; IBA

Identifier: GO:0030891
Synonyms: pVHL-elongin C-elongin B complex; VHL complex; von Hippel-Lindau tumor suppressor complex
Parent terms: is a cytoplasmic ubiquitin ligase complex
